# regulation of peptide secretion (GO:0002791)

Organism: Caenorhabditis elegans
Source: WormEnrichr library GO Biological Process GeneRIF Predicted zscore
Set type: genes predicted for the term from their co-expression with genes already linked to it

Genes (200):
dna-2, npp-6, isw-1, lat-1, mcm-7, hcp-6, npp-7, nrd-1, unc-71, trcs-2, rsa-2, sas-4, clk-2, panl-3, pqe-1, rnr-1, npp-3, ama-1, dock-11, C50B6.3, Y48G1C.8, K08F9.4, wrm-1, sin-3, lem-4,
smc-4, citk-2, jmjd-2, F12F6.1, apc-17, plk-1, nop-1, icp-1, sftb-1, spdl-1, lin-36, scc-1, ced-9, ppm-1.D, nmy-2, zyg-9, apr-1, ctf-4, dpy-26, F33H2.2, kin-4, pbrm-1, cya-1, hcp-4, depd-5,
M03C11.3, sur-2, npp-10, lag-1, citk-1, F41H10.3, npp-21, wee-1.3, spr-5, let-711, swsn-1, B0511.12, C41D11.3, dpy-28, npp-14, swsn-7, him-1, mcd-1, par-3, egl-27, swsn-4, dnsn-1, Y42H9AR.4, rcor-1, cdt-1,
par-2, zen-4, lsy-12, tim-1, mel-28, F59E12.9, prp-8, atm-1, pole-1, csb-1, gex-3, nefr-1, xpo-1, let-418, C50F2.2, capg-1, set-2, rha-1, phf-10, ced-4, F26G1.1, tlk-1, usp-48, mes-4, cdl-1,
hrpu-1, taf-2, xpc-1, sinh-1, unc-40, dog-1, D1044.6, mbtr-1, wnk-1, cdt-2, gsox-1, F56C9.10, bltp-2, tmem-131, mcm-10, gls-1, pqn-20, athp-1, mask-1, hcp-1, gon-4, ubr-5, mig-5, hsr-9, pig-1,
rig-4, mys-2, orc-1, lem-3, ani-2, tres-1, lin-54, drsh-1, ing-3, efl-1, klp-19, tbck-1, cyk-4, T20F5.6, ZK688.5, brc-1, ccep-97, npp-8, scc-2, ergo-1, lin-49, srgp-1, ztf-18, tam-1, math-33,
F53H1.4, dscc-1, lin-13, ani-1, smc-6, pold-1, snpc-4, rif-1.1, mre-11, sup-17, emb-5, tpxl-1, gei-6, kle-2, knl-2, sgo-1, pcaf-1, fcd-2, mcm-2, ulp-2, pqn-59, lin-65, set-21, sel-5, sas-1,
sumv-1, smgl-2, wdr-5.3, lex-1, scc-3, pis-1, spd-2, athp-2, trr-1, C32D5.10, ekl-6, Y53F4B.9, hda-1, glp-1, dcap-2, sqv-5, top-2, snrp-200, pola-1, gid-1, brf-1, smc-3, ints-2, cdc-25.2, ZK524.4
